cholesterol 25-hydroxylase activity
Rattus norvegicus, Gene Ontology annotations

Catalysis of the reaction: AH2 + cholesterol + O2 = 25-hydroxycholesterol + A + H2O.

Identifier: GO:0001567
Parent terms: is a steroid hydroxylase activity; is a oxidoreductase activity, acting on paired donors, with incorporation or reduction of molecular oxygen
Aspect: molecular function
Evidence codes: IBA biological aspect of ancestor; IEA electronic annotation; ISO sequence orthology; ISS sequence or structural similarity

Genes annotated directly (1):
- Ch25h (cholesterol 25-hydroxylase): enables, IEA; ISS; IBA; ISO
